# Leber congenital amaurosis with early-onset deafness

Organism: Mus musculus
Source: Alliance of Genome Resources disease annotations
Evidence codes: IEA electronic annotation; TAS traceable author statement

A sensory system disease characterized by early-onset and severe photoreceptor and cochlear cell loss that has material basis in heterozygous mutation in the TUBB4B gene on chromosome 9q34.3.

Associated genes (1):
- Tubb4b (tubulin, beta 4B class IVB): implicated via orthology, IEA based on TUBB4B (Hsa)

Shown not to apply (1):
- Tubb4b : not implicated, TAS (Tubb4b<em1Golab>) PMID:38662826

Identifier: DOID:0112240
Synonyms: LCAEOD; TUBB4B-related condition; TUBB4B-RELATED DISORDERS
Parent terms: is a autosomal dominant disease; is a Leber congenital amaurosis
